GO term: peptide-O-fucosyltransferase activity
Species: Rattus norvegicus
Database: Gene Ontology annotations
Description: Catalysis of the transfer of an alpha-L-fucosyl residue from GDP-beta-L-fucose to the serine hydroxy group of a protein acceptor.
Identifier: GO:0046922
Parent terms: is a fucosyltransferase activity; is a catalytic activity, acting on a protein
Aspect: molecular function
Evidence codes: IBA biological aspect of ancestor; IEA electronic annotation; ISO sequence orthology; ISS sequence or structural similarity

Genes annotated directly (4):
- Pofut3 (protein O-fucosyltransferase 3): enables, IEA; ISS; ISO
- Pofut1 (protein O-fucosyltransferase 1): enables, IEA; ISS; IBA; ISO
- Pofut2 (protein O-fucosyltransferase 2): enables, IEA; IBA; ISO
- Pofut4 (protein O-fucosyltransferase 4): enables, IEA; ISS; ISO
